PFOCR Pathway Figure Associations 2024
Organism: Homo sapiens
Source: Harmonizome
Sets of genes/proteins extracted from pathway figures in research publications using optical character recognition, updated for 2024

## PMC10912430__F4
Signaling pathways that may be triggered by cellular pyroptosis during intestinal I/R (Pathway Figure Optical Character Recognition, )
Genes: EGFR, NLRP3, RIPK1, RIPK3, TLR4, TXNIP

## PMC10933339__F9
Schematic model of the contributor and potential mechanism of KAL in the occurrence and development of NAFLD (Pathway Figure Optical Character Recognition, )
Genes: ABHD5, KLF4, LRP6, PNPLA2

## PMC11242587__F1
Association of type 2 diabetes mellitus with cancer, for example, pancreatic cancer (Pathway Figure Optical Character Recognition, )
Genes: CDH1, IGF1, INSR, MTOR, STAT3

## PMC2270852__F5
Schematic of signaling pathways in PDAC (Pathway Figure Optical Character Recognition, )
Genes: EGFR, MTOR, PTEN, SMAD4, STAT3

## PMC10572622__F3
Representation of part of phenylpropanoids and oleuropein biosynthetic pathway in olive fruits (Pathway Figure Optical Character Recognition, )
Genes: DES, EDA, NES

## PMC10934027__F6
Metabolic pathway of terpene biosynthesis (Pathway Figure Optical Character Recognition, )
Genes: KLHL27, MVD, MVK, MVP

## PMC19384__F10
A model of thymic differentiation (Pathway Figure Optical Character Recognition, )
Genes: CD4, CDA, IL7R

## PMC10536258__F2
Brain pericyte biology: from physiopathological mechanisms to potential therapeutic applications in ischemic stroke (Pathway Figure Optical Character Recognition, )
Genes: CNP, GPR39, MTOR

## PMC10514503__F2
S1P maintains the intestinal intraepithelial EC barrier (Pathway Figure Optical Character Recognition, )
Genes: APOM, RHO, S1PR2, S1PR4, S1PR5, SPNS2

## PMC3137772__F2
De novo biosynthesis of dolichol phosphate in human (Pathway Figure Optical Character Recognition, )
Genes: DHDDS, KLHL27, SRD5A3

## PMC10297006__F2
Ezrin controls several major cellular functions through the regulation of downstream signaling transduction pathways (Pathway Figure Optical Character Recognition, )
Genes: RHO, SIX1, SP1

## PMC2259464__F2
TGFB signaling pathway (Pathway Figure Optical Character Recognition, )
Genes: SMAD2, SMAD3, SMAD4

## PMC151063__F9
p53 induction and activation of DDR1 kinase counteract p53-mediated apoptosis and influence p53 regulation through a positive feedback loop (Pathway Figure Optical Character Recognition, )
Genes: BAX, DDR1, MDM2

## PMC10252624__F2
Primary mechanisms of ICIs-associated cardiotoxicity (Pathway Figure Optical Character Recognition, )
Genes: APC, CD28, CTLA4

## PMC1664665__F3
ECM-integrin signalling coordinates with growth factor signalling to regulate efficient axon growth (Pathway Figure Optical Character Recognition, )
Genes: CDC42, ILK, RHOA

## PMC11048239__F4
Flux-independent signaling by NMDARs in neurons (Pathway Figure Optical Character Recognition, )
Genes: NOS1AP, PANX1, SRC, TRPV1

## PMC10252624__F1
Mechanisms of VEGF (receptor) inhibitors-induced cardiovascular complications (Pathway Figure Optical Character Recognition, )
Genes: VEGFA, VEGFB, VEGFC

## PMC11088339__F5
Therapeutic application of adipose-derived stromal vascular fraction in myocardial infarction (Pathway Figure Optical Character Recognition, )
Genes: CCL2, CCR2, MTOR, SMAD2, SMAD3, TRAF6

## PMC1195968__F1
RSV binding and triggering of cellular responses (Pathway Figure Optical Character Recognition, )
Genes: IRF3, MYD88, TLR4

## PMC2649725__F7
Model showing the activation of the JNK pathway upon challenge by UVB (Pathway Figure Optical Character Recognition, )
Genes: CAD, H2AX, ROCK1

## PMC11019658__F2
DHM induces apoptosis in tumour cells and induces the associated signalling pathway (Pathway Figure Optical Character Recognition, )
Genes: BAX, FAS, IDE, MTOR, NOTCH1

## PMC1533821__F2
Recognition of pathogens by cytosolic PRRs (Pathway Figure Optical Character Recognition, )
Genes: FADD, IRF3, NOD1

## PMC10706216__F16
Activation of UPR signaling pathways during ER-stress, caused by TAA injections, in liver cells (Pathway Figure Optical Character Recognition, )
Genes: ATF4, BAX, TRAF2

## PMC11004986__F8
Autotaxin and lysophosphatidic acid deficiencies on depression-like behaviors in mice exposed to chronic unpredictable mild stress (Pathway Figure Optical Character Recognition, )
Genes: BDNF, LPA, SYP

## PMC10218397__F9
TASE and thymol supplementation in neuronal differentiation and outgrowth effect (Pathway Figure Optical Character Recognition, )
Genes: BDNF, MAP2, NAGK

## PMC1940051__F2
TGFB signaling pathway (Pathway Figure Optical Character Recognition, )
Genes: HGF, SMAD2, SMAD3, SMAD4, TGFBR1, TGFBR2

## PMC1878539__F1
Unchecked thrombin is bad news for troubled arteries (Pathway Figure Optical Character Recognition, )
Genes: APC, TF, TFPI

## PMC10931375__F6
miRNAs targeting different components of the WNT signaling pathway to inhibit tumorigenicity (Pathway Figure Optical Character Recognition, )
Genes: APC, CTNNB1, FZD8, KLF12, SCD

## PMC3133616__F4
Functional network of ion channels in T lymphocytes (Pathway Figure Optical Character Recognition, )
Genes: APC, ORAI1, STIM1, TG, TRPM7

## PMC2627893__F2
GeneTrailExpress: a web-based pipeline for the statistical evaluation of microarray experiments (Pathway Figure Optical Character Recognition, )
Genes: CDK7

